Organism: Escherichia coli K-12 MG1655
Source: iModulonDB, dataset precise815
Method: independent component analysis of an RNA expression compendium
Expression variance explained: 0.19%

Member genes:
- yaaA (b0006): peroxide stress resistance protein YaaA [Function unknown]
- hemH (b0475): ferrochelatase [Coenzyme transport and metabolism]
- ahpC (b0605): alkyl hydroperoxide reductase, AhpC component [Post-translational modification, protein turnover,and chaperones]
- ahpF (b0606): alkyl hydroperoxide reductase, AhpF component [Post-translational modification, protein turnover,and chaperones]
- dps (b0812): stationary phase nucleoid protein that sequesters iron and protects DNA from damage [Inorganic ion transport and metabolism]
- grxA (b0849): reduced glutaredoxin 1 [Post-translational modification, protein turnover,and chaperones]
- clpS (b0881): specificity factor for ClpA-ClpP chaperone-protease complex [Function unknown]
- hdhA (b1619): 7-alpha-hydroxysteroid dehydrogenase [Lipid transport and metabolism]
- mdtK (b1663): multidrug efflux pump MdtK [Inorganic ion transport and metabolism]
- yobF (b1824): DUF2527 domain-containing protein YobF [Function unknown]
- trxC (b2582): reduced thioredoxin 2 [Post-translational modification, protein turnover,and chaperones]
- glpE (b3425): thiosulfate sulfurtransferase GlpE [Inorganic ion transport and metabolism]
- ccp (b3518): cytochrome c peroxidase [Energy production and conversion]
- treF (b3519): cytoplasmic trehalase [Carbohydrate transport and metabolism]
- katG (b3942): hydroperoxidase I [Inorganic ion transport and metabolism]
- yijE (b3943): cystine exporter [Amino acid transport and metabolism]
- oxyR (b3961): DNA-binding transcriptional dual regulator OxyR [Transcription]
- fhuF (b4367): hydroxamate siderophore iron reductase [Function unknown]

iModulon: OxyR iModulon
Regulator: OxyR
Category: Redox Stress
Overlap with the known regulon: precision 50%, recall 31%
